New Zealand White Rabbit
Homo sapiens, Enrichr library Enrichr Users Contributed Lists 2020

Set type: gene lists contributed by users
Resource: https://maayanlab.cloud/Enrichr

Genes (45):
RALBP1 ABHD2 TAS2R14 DNPH1 CLP1 VNN1 OR2B2 ARL14EPL SLC27A6 LIPC IRAK4 FABP6 CCDC88A MEST SYNPR TNXB UPK1B RAD51C HOXD9 MMAA SLC35G1 CEP162 TTI2 LEPROTL1 ERICH3
ZNF358 ZSCAN30 EIF4E GINS4 AGFG1 ZNF605 TIMM8A FAM20C KCTD18 TNXA TPBG JUP KPNA7 PSEN1 PLCL1 VTI1B MYOM1 KNG1 SNRPB TAF7
